Organism: Schizosaccharomyces pombe
Source: PomBase single-locus phenotype annotations

Genes whose perturbation gives this phenotype (7):
- ago1 (argonaute): ago1delta (deletion, transcript expression level) PMID:37913773
- clr4 (histone lysine H3-K9 methyltransferase (Suv39) Clr4): clr4delta (deletion, transcript expression level) PMID:37913773
- msa1 (RNA-binding protein Msa1): msa1delta (deletion, transcript expression level) PMID:15166138
- nrd1 (RNA-binding protein Nrd1): nrd1delta (deletion, transcript expression level) PMID:9671458
- pka1 (cAMP-dependent protein kinase catalytic subunit Pka1): pka1delta (deletion, transcript expression level) PMID:11739717
- pob3 (histone H2A-H2B chaperone, FACT complex subunit Pob3): pob3delta (deletion, transcript expression level) PMID:37913773
- tup12 (transcriptional corepressor Tup12): tup12delta (deletion, transcript expression level) PMID:10567571

Phenotype: increased RNA level during glucose starvation
A cell phenotype in which the amount of RNA measured in a cell when the cell is subject to glucose starvation is higher than normal. Total RNA or a specific RNA may be affected.
Identifier: FYPO:0003033
Synonyms: increased RNA level during glucose depletion; increased RNA level during glucose deprivation; increased transcript level during glucose starvation
Parent terms: is a increased RNA level
